nuclear body (GO:0016604)
Caenorhabditis elegans, WormEnrichr library Coexpression Predicted GO Cellular Component 2018

Set type: genes predicted for the term from their co-expression with genes already linked to it

Genes (55):
- asd-1 (RRM domain-containing protein)
- ash-2 (B30.2/SPRY domain-containing protein;Set1/Ash2 histone methyltransferase complex subunit ash-2)
- bra-1 (MYND-type domain-containing protein)
- cdl-1 (Histone RNA hairpin-binding protein)
- ced-9 (Apoptosis regulator ced-9)
- cks-1 (Cyclin-dependent kinases regulatory subunit)
- crn-1 (Flap endonuclease 1)
- csc-1 (Chromosome segregation and cytokinesis defective protein 1)
- cyb-1 (G2/mitotic-specific cyclin-B1)
- cyk-4 (Rac GTPase-activating protein 1)
- dpff-1 (Zinc finger protein dpff-1)
- dpy-21 (Lysine-specific demethylase 9)
- dpy-30 (Dosage compensation protein dpy-30)
- elb-1 (Ubiquitin-like domain-containing protein)
- elof-1 (Transcription elongation factor 1 homolog)
- F33H2.3 (Acidic leucine-rich nuclear phosphoprotein 32-related protein 1)
- fox-1 (Sex determination protein fox-1)
- ham-3 (SWI/SNF chromatin-remodeling accessory subunit 1)
- hcp-6 (Condensin-2 complex subunit hcp-6)
- hel-1 (Spliceosome RNA helicase DDX39B homolog)
- his-72 (Histone H3.3 type 2)
- hlh-2 (Helix-loop-helix protein hlh-2)
- hrpa-1 (Heterogeneous nuclear ribonucleoprotein A1)
- hrpr-1 (RRM domain-containing protein)
- htz-1 (Histone H2A.V)
- jmjd-2 (Lysine-specific demethylase 4)
- let-418 (Protein let-418)
- lido-9 (Alcohol dehydrogenase transcription factor myb/sant-like protein)
- lin-65 (ML domain-containing protein;RING-type domain-containing protein;uncharacterized protein)
- mig-14 (Protein wntless homolog)
- mis-12 (uncharacterized protein)
- mog-3 (Pre-mRNA-splicing factor CWC25 homolog)
- mrg-1 (Mortality factor related protein 1)
- nono-1 (NOPS domain-containing protein;RRM domain-containing protein)
- pig-1 (Maternal embryonic leucine zipper kinase)
- pola-1 (DNA polymerase)
- rnp-7 (U1 small nuclear ribonucleoprotein 70 kDa)
- rpb-10 (DNA-directed RNA polymerases I, II, and III subunit RPABC5)
- rpb-6 (putative DNA-directed RNA polymerases I, II, and III subunit RPABC2)
- rpb-7 (DNA-directed RNA polymerase II subunit RPB7)
- rsp-2 (putative splicing factor, arginine/serine-rich 2)
- rsp-6 (putative splicing factor, arginine/serine-rich 6)
- rsp-8 (RNA-binding protein;RRM domain-containing protein)
- sex-1 (Steroid hormone receptor family member cnr14)
- smo-1 (Small ubiquitin-related modifier)
- snrp-3 (U1 small nuclear ribonucleoprotein C)
- swan-1 (WD_REPEATS_REGION domain-containing protein)
- T19H12.2 (Acidic leucine-rich nuclear phosphoprotein 32-related protein 2)
- tam-1 (RING-type domain-containing protein)
- tba-1 (Tubulin alpha chain)
- tipn-1 (Protein TIPIN homolog)
- top-1 (DNA topoisomerase 1)
- uaf-2 (RNA-binding protein;Splicing factor U2AF 35 kDa subunit)
- unc-84 (Nuclear migration and anchoring protein unc-84)
- vps-72 (Vacuolar protein sorting-associated protein 72 homolog)
